# Tremor

Organism: Homo sapiens
Source: Rat Genome Database disease ontology annotations
Evidence codes: EXP inferred from experiment; IAGP association of genotype and phenotype; ISO sequence orthology

Cyclical movement of a body part that can represent either a physiologic process or a manifestation of disease. Intention or action tremor, a common manifestation of CEREBELLAR DISEASES, is aggravated by movement. In contrast, resting tremor is maximal when there is no attempt at voluntary movement, and occurs as a relatively frequent manifestation of PARKINSON DISEASE.

Genes annotated directly (119):
- AARS2 (alanyl-tRNA synthetase 2, mitochondrial): IAGP from ClinVar PMID:25741868
- ACHE (acetylcholinesterase (Yt blood group)): EXP from CTD PMID:27083141
- ADCY5 (adenylate cyclase 5): IAGP from ClinVar PMID:28492532
- ADORA2A (adenosine A2a receptor): EXP from CTD PMID:16780890
- ADRB2 (adrenoceptor beta 2): EXP from CTD PMID:190674
- ANKRD11 (ankyrin repeat domain 11): IAGP from ClinVar PMID:25741868
- ARFGEF1 (ARF guanine nucleotide exchange factor 1): IAGP from ClinVar PMID:25741868
- ASAH1 (N-acylsphingosine amidohydrolase 1): IAGP from ClinVar PMID:24164096
- ASPA (aspartoacylase): ISO PMID:27026062
- ATM (ATM serine/threonine kinase): IAGP from ClinVar PMID:11889466
- ATP13A2 (ATPase cation transporting 13A2): IAGP from ClinVar PMID:25741868
- ATP1A3 (ATPase Na+/K+ transporting subunit alpha 3): IAGP from ClinVar PMID:22924536; IAGP from ClinVar PMID:28492532
- ATP2B3 (ATPase plasma membrane Ca2+ transporting 3): ISO PMID:27013529
- ATP7A (ATPase copper transporting alpha): EXP from CTD PMID:22815746
- ATP7B (ATPase copper transporting beta): IAGP from ClinVar PMID:23518715; IAGP from ClinVar PMID:25741868
- ATRN (attractin): ISO PMID:12379762
- BCKDK (branched chain keto acid dehydrogenase kinase): IAGP from ClinVar PMID:25741868
- C19orf12 (chromosome 19 open reading frame 12): IAGP from ClinVar PMID:21981780; IAGP from ClinVar PMID:25741868
- CACNA1A (calcium voltage-gated channel subunit alpha1 A): IAGP from ClinVar PMID:18940563; IAGP from ClinVar PMID:25741868; IAGP from ClinVar PMID:28492532
- CACNA1G (calcium voltage-gated channel subunit alpha1 G): IAGP from ClinVar PMID:25741868
- CC2D2A (coiled-coil and C2 domain containing 2A): IAGP from ClinVar PMID:18950740
- CDK13 (cyclin dependent kinase 13): IAGP from ClinVar PMID:25741868
- CHAMP1 (chromosome alignment maintaining phosphoprotein 1): IAGP from ClinVar PMID:23020937
- CHD3 (chromodomain helicase DNA binding protein 3): IAGP from ClinVar PMID:22495309
- CHRM4 (cholinergic receptor muscarinic 4): EXP from CTD PMID:9920179
- COL6A2 (collagen type VI alpha 2 chain): IAGP from ClinVar PMID:15689448
- COL6A3 (collagen type VI alpha 3 chain): IAGP from ClinVar PMID:28492532
- CP (ceruloplasmin): IAGP from ClinVar PMID:16629161
- CPLX1 (complexin 1): ISO PMID:31875236
- CPT2 (carnitine palmitoyltransferase 2): IAGP from ClinVar PMID:10090476
- CTSA (cathepsin A): IAGP from ClinVar PMID:25741868
- CYC1 (cytochrome c1): IAGP from ClinVar PMID:28492532
- CYP2D6 (cytochrome P450 family 2 subfamily D member 6 (gene/pseudogene)): EXP from CTD PMID:15570195
- DEAF1 (DEAF1 transcription factor): IAGP from ClinVar PMID:25741868
- DHDDS (dehydrodolichyl diphosphate synthase subunit): IAGP from ClinVar PMID:28492532
- DYSF (dysferlin): IAGP from ClinVar PMID:19084402
- ERCC4 (ERCC excision repair 4, endonuclease catalytic subunit): IAGP from ClinVar PMID:20221251
- FRMD5 (FERM domain containing 5): IAGP from ClinVar PMID:25741868
- FRMPD4 (FERM and PDZ domain containing 4): IAGP from ClinVar PMID:25741868
- GBA1 (glucosylceramidase beta 1): IAGP from ClinVar PMID:10079102
- GCH1 (GTP cyclohydrolase 1): IAGP from ClinVar; IAGP from ClinVar PMID:12391354; IAGP from ClinVar PMID:19491146
- GJC2 (gap junction protein gamma 2): IAGP from ClinVar PMID:25741868
- GLI2 (GLI family zinc finger 2): IAGP from ClinVar PMID:25741868
- GNAQ (G protein subunit alpha q): IAGP from ClinVar PMID:23656586
- GRIN2B (glutamate ionotropic receptor NMDA type subunit 2B): IAGP from ClinVar PMID:28492532
- HARS1 (histidyl-tRNA synthetase 1): IAGP from ClinVar PMID:25741868
- HCN1 (hyperpolarization activated cyclic nucleotide gated potassium channel 1): ISO PMID:25970616
- HIBCH (3-hydroxyisobutyryl-CoA hydrolase): IAGP from ClinVar PMID:17160907
- HIVEP2 (HIVEP zinc finger 2): IAGP from ClinVar PMID:12527760
- HTR1A (5-hydroxytryptamine receptor 1A): EXP from CTD PMID:11070179
- ITPR1 (inositol 1,4,5-trisphosphate receptor type 1): IAGP from ClinVar; IAGP from ClinVar PMID:10664581; IAGP from ClinVar PMID:25741868
- KBTBD13 (kelch repeat and BTB domain containing 13): IAGP from ClinVar PMID:25741868
- KCNA1 (potassium voltage-gated channel subfamily A member 1): IAGP from ClinVar PMID:23349320; IAGP from ClinVar PMID:28492532
- KCNJ11 (potassium inwardly rectifying channel subfamily J member 11): IAGP from ClinVar PMID:25741868
- KIF1A (kinesin family member 1A): IAGP from ClinVar PMID:25741868
- LAMA1 (laminin subunit alpha 1): IAGP from ClinVar PMID:28492532
- LAMA2 (laminin subunit alpha 2): IAGP from ClinVar PMID:25741868
- LEMD2 (LEM domain nuclear envelope protein 2): IAGP from ClinVar PMID:25741868
- MAP2K2 (mitogen-activated protein kinase kinase 2): IAGP from ClinVar PMID:17366577
- MECP2 (methyl-CpG binding protein 2): IAGP from ClinVar PMID:10508514; IAGP from ClinVar PMID:10767337; IAGP from ClinVar PMID:12081720
- MGME1 (mitochondrial genome maintenance exonuclease 1): IAGP from ClinVar PMID:25741868
- MPZ (myelin protein zero): IAGP from ClinVar PMID:25741868
- MRTFB (myocardin related transcription factor B): IAGP from ClinVar PMID:37013900
- MT-TH (mitochondrially encoded tRNA histidine): IAGP from ClinVar PMID:31965079
- MT-TL1 (mitochondrially encoded tRNA leucine 1 (UUA/G)): IAGP from ClinVar PMID:10799437
- MTOR (mechanistic target of rapamycin kinase): IAGP from ClinVar PMID:25741868
- MYBPC1 (myosin binding protein C1): IAGP from ClinVar PMID:25741868
- NALCN (sodium leak channel, non-selective): IAGP from ClinVar PMID:25683120
- NDUFB11 (NADH:ubiquinone oxidoreductase subunit B11): IAGP from ClinVar PMID:25741868
- NFIA (nuclear factor I A): IAGP from ClinVar PMID:25741868
- NUBPL (NUBP iron-sulfur cluster assembly factor, mitochondrial): IAGP from ClinVar PMID:20818383; IAGP from ClinVar PMID:23553477
- NUS1 (NUS1 dehydrodolichyl diphosphate synthase subunit): IAGP from ClinVar; IAGP from ClinVar PMID:25741868
- PCDH19 (protocadherin 19): IAGP from ClinVar PMID:25741868
- PEX11B (peroxisomal biogenesis factor 11 beta): IAGP from ClinVar PMID:10704444
- PLA2G6 (phospholipase A2 group VI): IAGP from ClinVar PMID:18570303
- PMM2 (phosphomannomutase 2): IAGP from ClinVar PMID:10527672; IAGP from ClinVar PMID:10801058
- PMPCA (peptidase, mitochondrial processing subunit alpha): IAGP from ClinVar PMID:25741868
- POLG (DNA polymerase gamma, catalytic subunit): IAGP from ClinVar PMID:12565911
- POLR1C (RNA polymerase I and III subunit C): IAGP from ClinVar PMID:25741868
- POLR3A (RNA polymerase III subunit A): IAGP from ClinVar PMID:16199547; IAGP from ClinVar PMID:21855841; IAGP from ClinVar PMID:25339210; 1 more
- POLR3B (RNA polymerase III subunit B): IAGP from ClinVar PMID:22036172; IAGP from ClinVar PMID:23355746
- PPFIA3 (PPFI scaffold protein A3): IAGP from ClinVar PMID:25741868
- PPP2R5C (protein phosphatase 2 regulatory subunit B'gamma): IAGP from ClinVar PMID:25741868
- PPT1 (palmitoyl-protein thioesterase 1): IAGP from ClinVar PMID:17576681
- PRICKLE2 (prickle planar cell polarity protein 2): IAGP from ClinVar PMID:25741868
- PRKAR1B (protein kinase cAMP-dependent type I regulatory subunit beta): ISO PMID:33479380
- PRX (periaxin): IAGP from ClinVar PMID:25741868
- PSAT1 (phosphoserine aminotransferase 1): IAGP from ClinVar PMID:25741868
- PYGM (glycogen phosphorylase, muscle associated): IAGP from ClinVar PMID:25741868
- PYROXD1 (pyridine nucleotide-disulphide oxidoreductase domain 1): IAGP from ClinVar PMID:25741868
- REL (REL proto-oncogene, NF-kB subunit): EXP from CTD PMID:31481676
- SACS (sacsin molecular chaperone): IAGP from ClinVar PMID:18465152
- SATB1 (SATB homeobox 1): IAGP from ClinVar PMID:28492532
- SBF1 (SET binding factor 1): IAGP from ClinVar PMID:25741868; IAGP from ClinVar PMID:28492532; IAGP from ClinVar PMID:41737274
- SCN2A (sodium voltage-gated channel alpha subunit 2): IAGP from ClinVar PMID:18414213
- SCN8A (sodium voltage-gated channel alpha subunit 8): EXP from CTD PMID:19261867; IAGP from ClinVar PMID:15525788
- SDHA (succinate dehydrogenase complex flavoprotein subunit A): IAGP from ClinVar PMID:20484225; IAGP from ClinVar PMID:25741868
- SLC2A1 (solute carrier family 2 member 1): IAGP from ClinVar PMID:15622525
- SMPD4 (sphingomyelin phosphodiesterase 4): IAGP from ClinVar PMID:25741868
- SORD (sorbitol dehydrogenase): IAGP from ClinVar PMID:25741868
- SPG7 (SPG7 matrix AAA peptidase subunit, paraplegin): IAGP from ClinVar PMID:21623769
- STK4 (serine/threonine kinase 4): IAGP from ClinVar PMID:22174160
- STXBP1 (syntaxin binding protein 1): IAGP from ClinVar PMID:18414213; IAGP from ClinVar PMID:20887364; IAGP from ClinVar PMID:25741868
- SURF1 (SURF1 cytochrome c oxidase assembly factor): IAGP from ClinVar; IAGP from ClinVar PMID:10443880
- SYNJ1 (synaptojanin 1): IAGP from ClinVar PMID:23804563
- TARS2 (threonyl-tRNA synthetase 2, mitochondrial): IAGP from ClinVar PMID:25741868
- TBC1D24 (TBC1 domain family member 24): IAGP from ClinVar PMID:24033266
- TFG (trafficking from ER to golgi regulator): IAGP from ClinVar PMID:22883144
- TMEM67 (transmembrane protein 67): IAGP from ClinVar PMID:19466712
- TRH (thyrotropin releasing hormone): EXP from CTD PMID:103733
- TRIO (trio Rho guanine nucleotide exchange factor): IAGP from ClinVar; IAGP from ClinVar PMID:25741868
- TUBB4A (tubulin beta 4A class IVa): IAGP from ClinVar PMID:24526230
- TYROBP (transmembrane immune signaling adaptor TYROBP): IAGP from ClinVar PMID:17576681
- UCHL1 (ubiquitin C-terminal hydrolase L1): IAGP from ClinVar PMID:25741868
- VDR (vitamin D receptor): IAGP from ClinVar PMID:25741868
- VPS13A (vacuolar protein sorting 13 homolog A): IAGP from ClinVar PMID:25741868
- VPS35 (VPS35 retromer complex component): IAGP from ClinVar PMID:21763482
- WDR45 (WD repeat domain 45): IAGP from ClinVar PMID:23176820
- YWHAZ (tyrosine 3-monooxygenase/tryptophan 5-monooxygenase activation protein zeta): IAGP from ClinVar PMID:25741868

Genes annotated directly: IAGP from ClinVar (24):
- COQ8B (coenzyme Q8B)
- ACTB (actin beta)
- ADAR (adenosine deaminase RNA specific)
- ANK2 (ankyrin 2)
- CHD8 (chromodomain helicase DNA binding protein 8)
- KDM5B (lysine demethylase 5B)
- MBOAT7 (membrane bound acylglycerophosphatidylinositol O-acyltransferase MBOAT7)
- EBF3 (EBF transcription factor 3)
- FAT4 (FAT atypical cadherin 4)
- SPG11 (SPG11 vesicle trafficking associated, spatacsin)
- ARID2 (AT-rich interaction domain 2)
- SORBS1 (sorbin and SH3 domain containing 1)
- CACNA1C (calcium voltage-gated channel subunit alpha1 C)
- CUL4B (cullin 4B)
- PHIP (PHIP subunit of CUL4-Ring ligase complex)
- STX1B (syntaxin 1B)
- ELOVL4 (ELOVL fatty acid elongase 4)
- ATRX (ATRX chromatin remodeler)
- CHD5 (chromodomain helicase DNA binding protein 5)
- PMPCB (peptidase, mitochondrial processing subunit beta)
- HTR2C (5-hydroxytryptamine receptor 2C)
- MED13L (mediator complex subunit 13L)
- DDX3X (DEAD-box helicase 3 X-linked)
- CSDE1 (cold shock domain containing E1)

Further genes annotated to more specific terms (54):
ABCA13, ABCA4, AFF2, CAPN6, DHX37, DNAJC13, DRD3, EYA1, FAM228B, FMR1, FTL, FUS, GABRA1, GABRR2, GEMIN5, GSTP1, HCN2, HNMT, IMMT, KCNH8, KCNN2, KDM6A, KMT2D, LINGO1, MAGEL2,
MORC2, MS4A14, MT-TK, MYO6, NOTCH2NLC, OR5K3, OR5K4, OR6C1, PDZD4, PLA2G3, PNPLA6, POU4F1, SCN4A, SHANK3, SLC44A1, SMG9, SOD1, SPOP, SPTBN2, TENM4, TGM4, TH, TLL2, TMEM230, TRPC3,
TSPEAR, WFS1, ZFYVE26, ZNF865

Identifier: DOID:9000495
Synonyms: Action Tremor; Action Tremors; Coarse Tremor; Coarse Tremors; Continuous Tremor; Continuous Tremors
Parent terms: is a Dyskinesias
Child terms with annotated genes: fragile X-associated tremor/ataxia syndrome (2); congenital myopathy 16 (1); essential tremor (61); Childhood-onset Neurodegeneration with Ataxia, Tremor, Optic Atrophy, and Cognitive Decline (1); NEURODEVELOPMENTAL DISORDER WITH INTENTION TREMOR, PYRAMIDAL SIGNS, DYSPRAXIA, AND OCULAR ANOMALIES (1); ATAXIA, INTENTION TREMOR, AND HYPOTONIA SYNDROME, CHILDHOOD-ONSET (1)
